Organism: Candida dubliniensis CD36
Source: Gene Ontology annotations
Aspect: biological process
Evidence codes: IEA electronic annotation

Genes annotated directly (1):
- MAD2 (spindle checkpoint protein): acts upstream of or within, IEA

Further genes annotated to more specific terms (3):
GLE2, CD36_60210, IPL1

GO term: negative regulation of mitotic metaphase/anaphase transition
Any process that stops, prevents, or reduces the frequency, rate or extent of the cell cycle process in which a cell progresses from metaphase to anaphase during mitosis, triggered by the activation of the anaphase promoting complex by Cdc20/Sleepy homolog which results in the degradation of Securin.
Identifier: GO:0045841
Synonyms: down regulation of mitotic metaphase/anaphase transition; down-regulation of mitotic metaphase/anaphase transition; downregulation of mitotic metaphase/anaphase transition
Parent terms: is a regulation of mitotic metaphase/anaphase transition; is a negative regulation of mitotic nuclear division; is a negative regulation of mitotic cell cycle phase transition; is a negative regulation of metaphase/anaphase transition of cell cycle; is a negative regulation of mitotic sister chromatid separation
Regulates: negatively regulates metaphase/anaphase transition of mitotic cell cycle
Child terms with annotated genes: mitotic spindle assembly checkpoint signaling (3)
